GO term: regulation of protein localization
Species: Xenopus tropicalis
Database: Gene Ontology annotations
Description: Any process that modulates the frequency, rate or extent of any process in which a protein is transported to, or maintained in, a specific location.
Identifier: GO:0032880
Synonyms: regulation of cellular protein localisation; regulation of cellular protein localization; regulation of protein localisation
Parent terms: is a regulation of localization
Regulates: regulates intracellular protein localization
Child terms with annotated genes: regulation of establishment of protein localization (40); regulation of protein localization to nucleus (3); regulation of protein localization to spindle pole body (1); regulation of protein localization to synapse (3); regulation of protein localization to microtubule (3); regulation of protein localization to cilium (3); regulation of protein localization to mitochondrion (1); negative regulation of protein localization (14); positive regulation of protein localization (35); regulation of protein localization to cell periphery (19); regulation of protein localization to membrane (26); regulation of protein localization to chromatin (2); regulation of protein localization to endosome (8); regulation of protein localization to cell surface (4)
Aspect: biological process
Evidence codes: IBA biological aspect of ancestor; IEA electronic annotation

Genes annotated directly (2):
- cep120 (centrosomal protein 120kDa): acts upstream of or within, IEA
- csnk1g2 (casein kinase 1 gamma 2): acts upstream of or within, IEA

Genes annotated directly: involved in, IBA (6):
tmem231, plekhm2, rabgap1l, camk1, adcyap1, vip

Further genes annotated to more specific terms (83):
abhd17a, abhd17b, abhd17c, adcy8, atp13a2, c2cd2l, c2cd5, camk2a, camk2b, camk2d, camk2g, cdk9, chga, cnst, commd1, crnkl1, edem1, edem2, entr1, ezr, foxo1, gcg, gck, gip, golph3l,
gopc, gpc1, gpc2, gpc3, gpc4, gpc5, gpc6, gripap1, itgb1bp1, larp7, LOC100485014, LOC100485132, LOC100489234, LOC100498032, LOC100498358, LOC101733670, lypla1, lyplal1, lztfl1, mapkapk2, mapkapk5, mapre1, mff, msn, neto1,
neto2, nf2, numa1, pgm1, pkp1, pofut3, pofut4, rdx, rfx3, rhbdf1, rhbdf2, ric3, sergef, sh3tc2, snx12, snx3, spidr, sstr5, stac, stac2, stac3, svip, syt7, tfap2b, tmem35a,
tmem97, tomm7, uqcc2, vamp4, vcp, vps35, vti1b, zpr1
